PMC5794192-ppat.1006868.s001.xlsx-S1B Table-S1B Table Differentially Expressed Genes Between IRF8-sg2 And NC Cell Lines IRF8
Homo sapiens, Enrichr library Rummagene transcription factors

Study: PMC5794192
Set type: gene sets mined from supplementary tables of open-access papers
Resource: https://rummagene.com/

Genes (252):
ABCC8, ACOT9, ACTG2, ADAM28, ADAMTS6, AFF3, AGMO, AGR2, AIM2, ALDH1A1, ALDH3B2, ALOX15B, AOPEP, APBB1, ARHGAP18, ARHGAP32, ARHGEF11, ARMH1, BANK1, BCAS1, BEST3, BFSP2, BNC2, BTBD3, C1R,
C3, CACHD1, CAMP, CASP1, CC2D2A, CCDC122, CCDC13, CCDC169-SOHLH2, CCL25, CCNB3, CCR7, CDC42EP5, CDHR3, CEP97, CFAP299, CFP, CHN1, CHRNA2, CHRNA6, CLGN, COL28A1, COLEC12, CPNE5, CREB5, CSGALNACT1,
CSRNP3, CTSB, CYB561A3, DAPL1, DEPP1, DLL3, DNAJB13, DPPA2, DUSP26, EHD3, EPB41L1, EPHA4, ESPNL, EVL, FADS1, FADS2, FAM43A, FAT3, FBXW12, FCGR2A, FCGR2B, FCGR2C, FCMR, FCRL1, FCRL2,
FCRLA, FCRLB, FDFT1, FGD4, FGF12, FGF14, FHL1, FMO3, FXYD1, FYB2, GBP1, GBP2, GBP3, GDAP1L1, GIPC1, GIPR, GPD2, GPR18, GRIP1, H1-4, H1-5, H2AC4, H2AC8, H2BC13, H3C13,
H3C14, H3C15, H4C1, H4C11, H4C12, H4C13, H4C14, H4C15, H4C16, H4C2, H4C3, H4C4, H4C5, H4C6, H4C8, H4C9, HAL, HDAC9, HEMGN, HMGCR, HMGCS1, HTR3A, IFITM1, IFITM2, IFITM3,
IFNB1, IGLL1, IGLL5, ILDR1, ILDR2, INPP1, INSIG1, ITGB7, JUN, KBTBD8, KCNK9, KIFC3, KLHL3, KLK1, KYNU, LAIR1, LAIR2, LAMB3, LDLR, LEKR1, LIMA1, LIPH, LRRC4B, LY86, MACROD2,
MAP3K7CL, ME3, MGLL, MILR1, MNDA, MS4A1, MS4A7, MS4A8, MSMO1, MVK, MX1, MX2, MYL4, NCF1, NCF1B, NCF1C, NCOR2, NPDC1, NRG2, NRGN, OSBPL1A, PALM2AKAP2, PCP4, PI16, PLB1,
PLD1, PLEKHA2, PLEKHA6, PLEKHG1, PLEKHH1, PLEKHH2, PLXNA1, PNOC, POU2AF2, PPM1J, PROM1, PTPRG, PYHIN1, RASGEF1B, RASSF4, REM2, RGS22, RGS3, RGS9, RHOC, RMDN2, ROBO2, RPH3A, RTP4, SCD,
SEC16B, SERPINI1, SGCA, SH3BP5, SIRPB1, SIRPG, SLAMF7, SLC25A27, SMIM14, SOHLH2, SPINK2, SPOCD1, SQLE, SRGN, SRL, STIM2, SULF1, SULF2, SYNGR4, SYNPO, SYTL2, TAC3, TASL, TCL1B, TEC,
TEKT5, TEX14, TFPI, TIMD4, TLR3, TLR7, TMEM178B, TMEM273, TMPRSS15, TNFRSF17, TNFSF10, TNNT1, TRIM29, TRIM55, TRPM4, TSPAN32, TSTD3P, TXNIP, VDR, VIL1, VWA5A, VXN, WFDC3, WSB1, ZDHHC14,
ZNF385A, ZPLD1
